Organism: Homo sapiens
Source: Harmonizome dataset InterPro Predicted Protein Domain Annotations
Set type: protein domain
Association: protein-protein domain associations by sequence similarity to domain signatures
Measurement: association by computational motif search

Genes (15):
- GATA1 (GATA binding protein 1)
- GATA2 (GATA binding protein 2)
- GATA3 (GATA binding protein 3)
- GATA4 (GATA binding protein 4)
- GATA5 (GATA binding protein 5)
- GATA6 (GATA binding protein 6)
- GATAD1 (GATA zinc finger domain containing 1)
- GATAD2A (GATA zinc finger domain containing 2A)
- GATAD2B (GATA zinc finger domain containing 2B)
- MTA1 (metastasis associated 1)
- MTA2 (metastasis associated 1 family member 2)
- MTA3 (metastasis associated 1 family member 3)
- RERE (arginine-glutamic acid dipeptide repeats)
- TRPS1 (transcriptional repressor GATA binding 1)
- ZGLP1 (zinc finger GATA like protein 1)

Set: Zinc finger, GATA-type
Link: https://www.ebi.ac.uk/interpro/entry/IPR000679
